embryonic/larval salivary gland
Drosophila melanogaster, FlyBase phenotype annotations (phenotypic class, or the anatomical structure affected)

Salivary gland of the embryo/larva.

Identifier: FBbt:00001878
Synonyms: larval salivary gland
Parent terms: is a salivary gland; is a ectodermal derivative; part of larval digestive system
Child terms with annotated genes: salivary gland imaginal ring (12); embryonic/larval salivary gland duct (5)

Genes whose perturbation gives this phenotype (132):
- mys (myospheroid): mys<11> (embryonic stage) PMID:9409675
- prtp (pretaporter): prtp<Δ1> (larval stage) PMID:39205673
- Itpr (Inositol 1,4,5,-trisphosphate receptor): Itpr<1> (embryonic stage, maternal effect) PMID:9208856
- Gyc76C (Guanylyl cyclase at 76C): Gyc76C<KG03723ex173> PMID:23862019; Gyc76C<2388> PMID:23862019
- smog (smog): smog<null> (embryonic stage) PMID:35876688
- Top2 (Topoisomerase 2): Top2<f05145> PMID:21304601
- N (Notch): N<55e11> (embryonic stage) PMID:9178258
- chic (chickadee): chic<221> PMID:19064711; chic<01320> PMID:19064711
- Antp::Scr: Antp::Scr<ASH.hs> (ectopic, embryonic stage, heat sensitive) PMID:7900989; Antp::Scr<ASHC.hs> (ectopic, embryonic stage, heat sensitive) PMID:7900989
- Prp40 (pre-mRNA processing factor 40): Prp40<18.2> (somatic clone, third instar larval stage) PMID:32094262
- dpy (dumpy): dpy<ov1> (embryonic stage) PMID:40985336
- Utx (Utx histone demethylase): Utx<1> PMID:24336022
- sdt (stardust): sdt<78D22> (embryonic stage) PMID:8631272; sdt<EH681> (embryonic stage) PMID:8631272
- Rab2 (Rab2): Rab2<Δ1> (third instar larval stage) PMID:29940804
- dlt (discs lost): dlt<dre1> (embryonic stage) PMID:10102271
- Myc (Myc): Myc<4> PMID:15128666
- Elp6 (Elongator complex protein 6): Elp6<05137> (third instar larval stage) PMID:22645656
- Egfr (Epidermal growth factor receptor): Egfr<k05115> (embryonic stage) PMID:9927461
- iPLA2-VIA (calcium-independent phospholipase A2 VIA): iPLA2-VIA<null> (third instar larval stage) PMID:31548400
- ftz-f1 (ftz transcription factor 1): ftz-f1<17> (embryonic stage) PMID:10078197
- exd (extradenticle): exd<1> (embryonic stage) PMID:11180834
- rib (ribbon): rib<z1> (embryonic stage) PMID:9806782; rib<1> PMID:11532922; rib<1> (embryonic stage) PMID:10502112; 2 more
- Eip93F (Ecdysone-induced protein 93F): Eip93F<psg11> (prepupal stage) PMID:24374353
- EcR (Ecdysone receptor): EcR<GAL4::LBD.hs> (heat sensitive) PMID:11923209
- raw (raw): raw<1> (embryonic stage) PMID:9806782; raw<1> (embryonic stage) PMID:10502112
- ais (aramis): ais<141> (second instar larval stage) PMID:35628496; ais<167> (third instar larval stage) PMID:35628496
- rpr (reaper): rpr<hs.PF> (heat sensitive) PMID:10713724
- PolE2 (DNA polymerase epsilon subunit 2): PolE2<LL07627> (third instar larval stage) PMID:24224125
- grim (grim): grim<hs.PC> PMID:19056894
- step (steppke): step<k08110> PMID:17167488
- if (inflated): if<k27e> PMID:23536567
- da (daughterless): da<10> PMID:12925597
- btsz (bitesize): btsz<K13-4> PMID:19064711
- sage (salivary gland-expressed bHLH): sage<ko> (embryonic stage 15) PMID:23578928; sage<ko> (embryonic stage 14) PMID:23578928
- Np (Notopleural): Np<C2> (embryonic stage) PMID:40985336
- Mdh2 (Malate dehydrogenase 2): Mdh2<1> PMID:18757938; Mdh2<16677> PMID:18757938; Mdh2<2> PMID:18757938
- mmy (mummy): mmy<KG08617> PMID:16368930; mmy<IK63> PMID:16368930
- nej (nejire): nej<G0112> PMID:18757938; nej<G0112> PMID:17591924; nej<3> PMID:17591924; 4 more
- Rrp5 (Ribosomal RNA Processing 5): Rrp5<4-2> (second instar larval stage) PMID:35628496
- PIP4K (Phosphatidylinositol 5-phosphate 4-kinase): PIP4K<29> (larval stage) PMID:23530222
- Atg8a (Autophagy-related 8a): Atg8a<KG07569> PMID:18083103
- drpr (draper): drpr<Δ5> PMID:20577216
- Pis (Phosphatidylinositol synthase): Pis<1> PMID:24603715
- NAT1 (NAT1): NAT1<ex1> (pupal stage) PMID:17716306
- wg (wingless): wg<l-12> PMID:20430750
- scb (scab): scb<X5> (embryonic stage) PMID:9409675; scb<2> (embryonic stage) PMID:9409675; scb<X6> (embryonic stage) PMID:9409675
- pit (pitchoune): pit<10> (embryonic stage) PMID:9716523
- mr (morula): mr<unspecified> (embryonic stage) PMID:9342047
- Orc1 (Origin recognition complex subunit 1): Orc1<KO> PMID:18711130
- HUWE1 (HECT, UBA and WWE domain containing E3 ubiquitin protein ligase 1): HUWE1<B> (female, larval stage) PMID:30261639
- corto (corto): corto<420> (embryonic stage) PMID:9463384
- Rala (Ras-like protein A): Rala<G0501> PMID:18757938
- Antp (Antennapedia): Antp<hs.PZ> (embryonic stage, heat sensitive) PMID:7900989
- Dark (Death-associated APAF1-related killer): Dark<k11502> PMID:16816412; Dark<1> PMID:16533943; Dark<2> PMID:16533943
- Grasp65 (Grasp65): Grasp65<102> (embryonic stage) PMID:40985336
- ssp (sunspot): ssp<598> PMID:20430750
- kto (kohtalo): kto<psg14> (prepupal stage) PMID:24374353
- lncRNA:CR43356 (long non-coding RNA:CR43356): lncRNA:DREAMer<KO> (larval stage) PMID:39514671
- Eip74EF (Ecdysone-induced protein 74EF): Eip74EF<neo24> (embryonic stage) PMID:10882130; Eip74EF<neo24> PMID:18757938
- hid (head involution defective): hid<05014> PMID:18757938; hid<RNAi.hs> (P-stage, heat sensitive) PMID:15150408
- Idh3b (Isocitrate dehydrogenase 3b): Idh3b<2> PMID:10983989; Idh3b<3> PMID:10983989
- Skp2 (S-phase kinase-associated protein 2): Skp2<ex9> (third instar larval stage) PMID:21827746
- crb (crumbs): crb<D88-9> (embryonic stage) PMID:28306104; crb<S87-9> (embryonic stage) PMID:28306104; crb<8F105> (embryonic stage) PMID:8155580; 6 more
- Catsup (Catecholamines up): Catsup<11> (embryonic stage) PMID:8683095; Catsup<11> (embryonic stage) PMID:10471719
- lab (labial): lab<17> (embryonic stage) PMID:2570723; lab<4> (embryonic stage) PMID:2570723; lab<15> (embryonic stage) PMID:2570723; 12 more
- Caf1-180 (Chromatin assembly factor 1, p180 subunit): Caf1-180<3> PMID:19066929
- Pss (Phosphatidylserine synthase): Pss<KG06018> (third instar larval stage) PMID:31869331
- Cdk1 (Cyclin-dependent kinase 1): Cdk1<B47> (embryonic stage) PMID:8620832; Cdk1<E1-24> (embryonic stage) PMID:8620832
- pita (pita): pita<02121> PMID:16369566; pita<k14408> PMID:16369566; pita<08859> PMID:16369566
- mTor (mechanistic Target of rapamycin): mTor<ΔP> PMID:11069888
- Nrx-IV (Neurexin IV): Nrx-IV<4304> (embryonic stage) PMID:9508778; Nrx-IV<46> (embryonic stage) PMID:9508778; Nrx-IV<4304> PMID:22022470
- fkh (fork head): fkh<6> PMID:12925597; fkh<6> (embryonic stage) PMID:8557189; fkh<6> (embryonic stage) PMID:28305483; 1 more
- cora (coracle): cora<1> (embryonic stage) PMID:9843584; cora<3> (embryonic stage) PMID:9843584; cora<13> (embryonic stage) PMID:9843584; 6 more
- SmD3 (Small ribonucleoprotein particle protein SmD3): SmD3<k09037> PMID:12072471
- BRWD3 (BRWD3): BRWD3<psg13> (prepupal stage) PMID:24374353
- caps (capricious): caps<pB1> PMID:19064711
- sens (senseless): sens<E2> PMID:12925597; sens<E58> PMID:12925597; sens<E2> (embryonic stage) PMID:23578928; 1 more
- LamC (Lamin C): LamC<EX187> PMID:19855837
- lin-28 (lin-28): lin-28<Δ1> (pupal stage) PMID:29908237
- l(3)psg6: l(3)psg6<14416> PMID:18757938; l(3)psg6<10202> PMID:18757938
- br (broad): br<1> (embryonic stage) PMID:28305846; br<rbp-5> PMID:12679111; br<rbp-5> PMID:18757938; 13 more
- Oda (Ornithine decarboxylase antizyme): Oda<lex47> PMID:12072471
- l(2)gl (lethal (2) giant larvae): l(2)gl<+tMd> PMID:10713724; l(2)gl<unspecified> (embryonic stage) PMID:1218730
- wash (washout): wash<Δpav-tum.GFP> (larval stage) PMID:37163553
- l(3)psg2 (lethal (3) persistent salivary gland 2): l(3)psg2<2300> PMID:18757938; l(3)psg2<15203> PMID:18757938
- BHD (Birt-Hogg-Dube): BHD<null> PMID:23799055
- rst (roughest): rst<D> PMID:19415632; rst<hs.18ZΔ3.1> PMID:19415632
- bib (big brain): bib<1> (embryonic stage) PMID:1295737
- l(1)air16 (lethal aberrant immune response 16): l(1)air16<b> PMID:1907895; l(1)air16<c> PMID:1907895
- mew (multiple edematous wings): mew<M6> PMID:23536567
- Mcr (Macroglobulin complement-related): Mcr<Pex3> PMID:24496625; Mcr<1> PMID:24496625; Mcr<EY07421> PMID:24496625
- LanB2 (Laminin B2): LanB2<MB04039> PMID:23862019; LanB2<knod> PMID:21387145
- l(1)dd3 (lethal (1) discs degenerate 3): l(1)dd3<1> (embryonic stage)
- lqfR (liquid facets-Related): lqfR<Δ117> PMID:19376106
- Ubqn (Ubiquilin): Ubqn<1> (somatic clone, third instar larval stage) PMID:30804504
- l(3)psg1 (lethal (3) persistent salivary gland 1): l(3)psg1<4584> PMID:18757938; l(3)psg1<3908> PMID:18757938; l(3)psg1<1305> PMID:18757938
- Pkg21D (Protein kinase, cGMP-dependent at 21D): Pkg21D<f05504> PMID:23862019
- Scr (Sex combs reduced): Scr<hs.PZ> (ectopic, embryonic stage, heat sensitive) PMID:7900989; Scr<hs.PZ> (embryonic stage, heat sensitive) PMID:7900989; Scr<hs.PZ> (embryonic stage) PMID:7907545; 1 more
- trn (tartan): trn<28.4> PMID:19064711
- rept (reptin): rept<psg10> (prepupal stage) PMID:24374353
- pav (pavarotti): pav<DEAD.UASp.mGFP6> (larval stage) PMID:37163553
- l(3)psg3: l(3)psg3<3469> PMID:18757938; l(3)psg3<4672> PMID:18757938
- Sgsf (Salivary gland-derived secreted factor): Sgsf<KO> (larval stage) PMID:35196492
- DCAF12 (DDB1 and CUL4 associated factor 12): DCAF12<Δ1> PMID:26972874
- Psf2 (Partner of Sld Five 2): Psf2<SH0805> (third instar larval stage) PMID:22993141
- Cds (CDP-diacylglycerol synthase): Cds<GS8005> (cell autonomous, somatic clone) PMID:24603715; Cds<1> PMID:24603715
- Fhos (Formin homology 2 domain containing): Fhos<01629> (pupal stage) PMID:22422652; Fhos<e58> (pupal stage) PMID:22422652
- Atg17 (Autophagy-related 17): Atg17<3F5> (third instar larval stage) PMID:23819996; Atg17<4G7> (third instar larval stage) PMID:23819996
- CycG (Cyclin G): CycG<HR7> (larval stage) PMID:26274446
- bcd (bicoid): bcd<6> (embryonic stage) PMID:9118810
- deltaCOP (Coat Protein (coatomer) delta): δCOP<KG07426> PMID:18398480
- mora (morgana): mora<c02881> (third instar larval stage) PMID:20230755
- MED24 (Mediator complex subunit 24): MED24<1> (pupal stage) PMID:20063412; MED24<5307> PMID:18757938; MED24<1> PMID:18757938
- Papss (PAPS synthetase): Papss<2> (embryonic stage) PMID:40985336
- Haspin (haspin): Haspin<128> (larval stage) PMID:32750047; Haspin<PROM> (larval stage) PMID:32750047; Haspin<86> (third instar larval stage) PMID:32750047
- Cks85A (Cyclin-dependent kinase subunit 85A): Cks85A<ex15> (third instar larval stage) PMID:21827746
- hkb (huckebein): hkb<2> (embryonic stage) PMID:10648227; hkb<2> (embryonic stage) PMID:38275142; hkb<131> (embryonic stage) PMID:38275142; 5 more
- Trf2 (TATA box binding protein-related factor 2): Trf2<G0039> PMID:18757938; Trf2<G0039> PMID:17948312; Trf2<G0295> PMID:18757938; 2 more
- PolE1 (DNA polymerase epsilon subunit 1): PolE1<pl10R> (third instar larval stage) PMID:21898761
- pio (piopio): pio<17C> (embryonic stage) PMID:40985336
- zip (zipper): zip<2> (embryonic stage) PMID:10502112; zip<2> (embryonic stage) PMID:9806782; zip<mhc-c1.3> (embryonic stage) PMID:10502112; 1 more
- fog (folded gastrulation): fog<S4> (embryonic stage) PMID:35876688; fog<RA67> (embryonic stage) PMID:35876688
- Pak (p21-activated kinase): Pak<5780> PMID:18757938; Pak<3629> PMID:18757938
- trh (trachealess): trh<1> (embryonic stage) PMID:8557198; trh<10512> (embryonic stage) PMID:8557189
- fand (fandango): fand<fas-1> (embryonic stage) PMID:10648227; fand<fas-2> (embryonic stage) PMID:10648227; fand<k04221> (embryonic stage) PMID:9927461
- CrebA (Cyclic-AMP response element binding protein A): CrebA<wR23> PMID:21041443
- Pex1 (Peroxin 1): Pex1<unspecified> (embryonic stage) PMID:10767537
- Hr3 (Hormone receptor 3): Hr3<G60S> (embryonic stage) PMID:10419696; Hr3<22-35> (embryonic stage) PMID:10419696
- Hinfp (Histone H4 transcription factor): Hinfp<2> (larval stage) PMID:34620709
- wb (wing blister): wb<4Y18> PMID:23536567
- Diap1 (Death-associated inhibitor of apoptosis 1): Diap1<RNAi.hs> (heat sensitive) PMID:15150408
- gammaCOP (Coat Protein (coatomer) gamma): γCOP<Δ114> PMID:18398480

Further genes annotated to more specific terms (8):
- ida (imaginal discs arrested)
- Ser (Serrate)
- Raf (Raf oncogene)
- dsl (diskless)
- RecQ4 (RecQ4 helicase)
- eyg (eyegone)
- l(2)gd1 (lethal (2) giant discs 1)
- Awh (Arrowhead)
